rRNA (cytosine-2'-O-ribose)-methyltransferase activity
Pseudomonas aeruginosa PAO1, Gene Ontology annotations

Catalysis of the reaction: S-adenosyl-L-methionine + rRNA = S-adenosyl-L-homocysteine + rRNA containing 2'-O-methylcytosine.

Identifier: GO:0070677
Synonyms: rRNA (cytosine-2'-O-)-methyltransferase activity
Parent terms: is a rRNA (cytosine) methyltransferase activity; is a RNA 2'-O-methyltransferase activity
Aspect: molecular function
Evidence codes: IBA biological aspect of ancestor; IEA electronic annotation

Genes annotated directly (2):
- PA1563 (23S rRNA (cytidine(2498)-2'-O)-methyltransferase RlmM): enables, IBA
- PA4422 (hypothetical protein): enables, IBA; IEA
